Organism: Homo sapiens
Source: miEAA, GO Annotations indirect mature

microRNAs (25):
- hsa-miR-4640-5p
- hsa-miR-10b-5p
- hsa-miR-1914-5p
- hsa-miR-298
- hsa-miR-4418
- hsa-miR-3150b-3p
- hsa-miR-4693-3p
- hsa-miR-509-3-5p
- hsa-miR-4428
- hsa-miR-4481
- hsa-miR-4726-5p
- hsa-miR-5192
- hsa-miR-4745-5p
- hsa-miR-3158-5p
- hsa-miR-509-5p
- hsa-miR-4644
- hsa-miR-4784
- hsa-miR-6508-3p
- hsa-miR-185-5p
- hsa-miR-4306
- hsa-miR-6758-5p
- hsa-miR-6856-5p
- hsa-miR-10a-5p
- hsa-miR-125a-5p
- hsa-miR-615-3p

microRNA set: doxorubicin transport (GO:1900753)
